choanal atresia
Danio rerio, Alliance of Genome Resources disease annotations

A congenital abnormality that is characterized by a blocked CHOANAE, the opening between the nose and the NASOPHARYNX. Blockage can be unilateral or bilateral; bony or membranous.

Identifier: DOID:9574
Synonyms: atresia of nares; choanal atresias; imperforate nares
Parent terms: is a nasal cavity disease; is a Respiratory System Abnormalities
Child terms with annotated genes: Burn-McKeown syndrome (1)
Evidence codes: TAS traceable author statement

Associated genes (1):
- smchd1 (structural maintenance of chromosomes flexible hinge domain containing 1): implicated, TAS PMID:28067909

Further genes annotated to more specific terms (1):
- txnl4a (thioredoxin-like 4A)
